Organism: Homo sapiens
Source: miEAA, miRTarBase mature

microRNAs (6):
- hsa-miR-15b-5p
- hsa-miR-15a-5p
- hsa-miR-24-3p
- hsa-miR-1180-3p
- hsa-miR-16-5p
- hsa-miR-195-5p

microRNA set: RFWD2
